Organism: Mus musculus
Source: Gene Ontology annotations
Aspect: biological process
Evidence codes: IEP expression pattern; IMP mutant phenotype

Genes annotated directly (2):
- Trpa1 (transient receptor potential cation channel, subfamily A, member 1): involved in, IMP (has input (E)-cinnamaldehyde) PMID:25605129
- Mup1 (major urinary protein 1): involved in, IEP PMID:19336396

GO term: cellular response to food
Any process that results in a change in state or activity of a cell (in terms of movement, secretion, enzyme production, gene expression, etc.) as a result of a food stimulus; food is anything which, when taken into the body, serves to nourish or build up the tissues or to supply body heat.
Identifier: GO:0071240
Parent terms: is a response to food; is a cellular response to chemical stimulus
